Organism: Danio rerio
Source: Alliance of Genome Resources disease annotations
Evidence codes: IC inferred by curator; IEA electronic annotation

Associated genes (3):
- amh (anti-Mullerian hormone): implicated via orthology, IEA based on AMH (Hsa)
- cyp19a1a (cytochrome P450 family 19 subfamily A member 1a): implicated, IC (zf1031) PMID:28575219
- hsd17b3 (hydroxysteroid 17-beta dehydrogenase 3): implicated via orthology, IEA based on HSD17B3 (Hsa)

Further genes annotated to more specific terms (122):
alp3, alpi.1, alpi.2, alx4a, alx4b, anos1a, anos1b, anxa5a, anxa5b, ar, bmp15, casp3a, casp3b, cbx2, clpp, colec11, cyb5a, cyp11a1.1, cyp11a1.2, cyp11c1, cyp17a1, cyp17a2, cyp19a1b, cyp21a2, dap3,
dhh, dhx37, dlc1, eral1, esr1, esr2a, esr2b, fancl, fas, fgfr1a, fgfr1b, fshr, gata4, gfer, h6pd, hars, hdac8, hhat, hoxd13a, hrob, hsd11b1la, hsd17b12a, hsd17b12b, hsd17b4, hsd20b2,
hsd3b2, hsdl1, htra2-10, htra2-14, htra2-3, htra2-4, htra2-6, htra2-7, igf1, igf1ra, igf1rb, igfals, igfbp3, il6st, insl3, kat7a, kat7b, kdm5a, lars2, las1l, lhcgr, lmna, map3k1, mcm9, mrps22,
ngfa, ngfb, nr0b1, nr2f2, nr5a1a, nr5a1b, nsmfa, nsmfb, nup107, pax6a, pax6b, pole, pomca, pora, porb, pparg, prok2, prokr1b, psmc3ip, ren, rxfp2a, rxfp2b, si:busm1-sl7.7, si:dkey-10b15.8, sox10,
sox32, sox9a, sox9b, spidr, star, stard13a, stard8, syne2b, tspy, twnk, vdra, vdrb, wdr11, wnt4, wnt4b, wt1a, wt1b, zfpm2a, zfpm2b, zgc:101765, zgc:56622, zswim7

Disease: disorder of sexual development
A gonadal disease that is characterized by atypical development of chromosomal, gonadal, or anatomic sex.
Identifier: DOID:1923
Synonyms: ambiguous genitalia; disorder of sexual differentiation; Disorders of Sex Development; disorders of sexual development; genital ambiguities; Genital Ambiguity
Parent terms: is a gonadal disease; is a Urogenital Abnormalities
Child terms with annotated genes: Mullerian aplasia and hyperandrogenism (2); methemoglobinemia and ambiguous genitalia (1); cryptorchidism (33); hyperandrogenism (7); gynecomastia (10); gonadal dysgenesis (48); pseudohermaphroditism (8); androgen insensitivity syndrome (3); Adrenogenital Syndrome (21); Sex Chromosome Disorders of Sex Development (4); 46, XY Disorders of Sex Development (41); 46, XX Disorders of Sex Development (25); Ovotesticular Disorders of Sex Development (1)
